Structure: lung (part 2 of 12)
Species: Mus musculus
Database: Alliance of Genome Resources curated wild-type expression
Identifier: EMAPA:16728
Parent terms: is a organ; part of respiratory system
Child terms with annotated genes: left lung (367); right lung (359); alveolar system (180); lobar bronchus (171); bronchiole (247); lung epithelium (694); lung mesenchyme (456); lung vascular element (201); lung connective tissue (14); lung parenchyma (38); lung rudiment (32); lung lobe (11)
Aspect: anatomical structure
Further genes annotated only to more specific terms: 311

Genes expressed here, continued:
- AW490107: (TS24, RNA in situ) PMID:15226823
- Axin1: (TS28, RT-PCR) PMID:9230313; (TS23, RNA in situ) PMID:21267068; 2 more
- Axin2: (TS24, RT-PCR) PMID:23341776; (TS24, RT-PCR) PMID:19233133; 17 more
- Axl: (TS28, RT-PCR); (TS28, northern) PMID:7784083; 1 more
- AY036118: (TS28, RT-PCR) PMID:11740862
- AY074887: (TS28, western) PMID:16963447; (TS28, RT-PCR) PMID:16963447
- AY339874: (TS28, northern) PMID:15526289
- Azgp1: (TS28, RT-PCR); (TS26, RT-PCR) PMID:36920550
- B130002B16Rik: (TS26, RT-PCR) PMID:23515577; (TS28, RT-PCR) PMID:23515577
- B3galnt1: (TS21, RT-PCR) PMID:17431699; (TS28, RT-PCR)
- B3galt2 (UDP-Gal:betaGlcNAc beta 1,3-galactosyltransferase, polypeptide 2): (TS28, RT-PCR)
- B3gat2: (TS22, RNA in situ) PMID:14681479
- B3gnt2: (TS28, northern) PMID:11210191; (TS28, RT-PCR)
- B3gnt3 (UDP-GlcNAc:betaGal beta-1,3-N-acetylglucosaminyltransferase 3): (TS22, RNA in situ) PMID:14681479; (TS28, RT-PCR)
- B3gnt5 (UDP-GlcNAc:betaGal beta-1,3-N-acetylglucosaminyltransferase 5): (TS28, northern) PMID:11384981; (TS22, RNA in situ) PMID:14681479
- B3gnt7: (TS28, knock-in reporter) PMID:24194600; (TS22, RNA in situ) PMID:14681479
- B4galnt1: (TS28, northern) PMID:7558008
- B4galt1 (UDP-Gal:betaGlcNAc beta 1,4- galactosyltransferase, polypeptide 1): (TS28, northern) PMID:11145975
- B4galt3: (TS22, RNA in situ) PMID:14681479; (TS28, northern) PMID:11145975
- B4galt5 (UDP-Gal:betaGlcNAc beta 1,4-galactosyltransferase, polypeptide 5): (TS28, northern) PMID:11145975
- B4gat1: (TS28, knock-in reporter) PMID:24194600; (TS22, RNA in situ) PMID:14681479
- B830012L14Rik: (TS23, RT-PCR) PMID:21706278; (TS20, RT-PCR) PMID:21706278; 4 more
- Bacc1: (TS28, knock-in reporter) PMID:24194600
- Bace2: (TS28, RT-PCR) PMID:15987683; (TS28, RT-PCR) PMID:12466854; 1 more
- Bach1: (TS28, knock-in reporter) PMID:24194600; (TS22, RNA in situ) PMID:14681479
- Bad: (TS28, RT-PCR)
- Bag1: (TS28, RT-PCR)
- Bag3: (TS28, knock-in reporter) PMID:24194600
- Baiap2: (TS28, knock-in reporter) PMID:24194600
- Bak1: (TS28, RT-PCR); (TS28, RNase protection) PMID:11278671
- Bambi: (TS28, knock-in reporter) PMID:24194600; (TS23, RNA in situ) PMID:21267068; 2 more
- Barx2: (TS28, RNase protection) PMID:11278942; (TS28, western) PMID:11278942; 3 more
- Basp1 (brain abundant, membrane attached signal protein 1): (TS23, immunohistochemistry) PMID:14701728
- Batf2: (TS23, RNA in situ) PMID:21267068
- Bax: (TS28, RT-PCR)
- Baz1b: (TS28, northern) PMID:9858827
- BB283400: (TS28, RT-PCR) PMID:28819115
- Bbox1: (TS28, knock-in reporter) PMID:24194600
- Bbs10: (TS28, knock-in reporter) PMID:24194600
- Bbs4: (TS28, knock-in reporter) PMID:24194600
- Bbs7 (Bardet-Biedl syndrome 7): (TS28, knock-in reporter) PMID:24194600
- BC028528 (cDNA sequence BC028528): (TS26, RNA in situ) PMID:40118055
- BC061237: (TS23, RNA in situ) PMID:21267068
- Bcam: (TS28, northern) PMID:10630290
- Bcar1: (TS28, RT-PCR) PMID:16687575; (TS28, RT-PCR)
- Bcas3: (TS28, RT-PCR) PMID:16099728
- Bcat2: (TS22, RNA in situ) PMID:14681479
- Bckdha: (TS22, RNA in situ) PMID:14681479
- Bckdhb: (TS22, RNA in situ) PMID:14681479
- Bckdk: (TS28, RT-PCR) PMID:9611264
- Bcl10: (TS23, RNA in situ) PMID:10187770; (TS28, northern) PMID:10187815
- Bcl11a (BCL11 transcription factor A): (TS28, northern) PMID:10757802; (TS28, RT-PCR) PMID:10744719; 1 more
- Bcl11b: (TS28, RT-PCR) PMID:10744719
- Bcl2: (TS23, RT-PCR) PMID:18161062; (TS20, immunohistochemistry) PMID:8030757; 6 more
- Bcl2a1a (B cell leukemia/lymphoma 2 related protein A1a): (TS25, RT-PCR) PMID:8952545; (TS27, RT-PCR) PMID:8952545; 4 more
- Bcl2a1b: (TS22, RNA in situ) PMID:14681479
- Bcl2a1d: (TS22, RNA in situ) PMID:14681479
- Bcl2l1: (TS21, RT-PCR) PMID:8952545; (TS27, RT-PCR) PMID:8952545; 7 more
- Bcl2l10: (TS28, northern) PMID:9878060; (TS23, RT-PCR) PMID:9829980; 1 more
- Bcl2l12: (TS28, knock-in reporter) PMID:24194600
- Bcl2l2: (TS28, RT-PCR)
- Bcl3 (B cell leukemia/lymphoma 3): (TS28, knock-in reporter) PMID:24194600
- Bcl6: (TS28, RT-PCR); (TS28, northern) PMID:9642131; 1 more
- Bcl6b: (TS28, northern) PMID:9632807
- Bcl9: (TS23, RNA in situ) PMID:21267068
- Bco1: (TS28, northern) PMID:11092891
- Bcor: (TS28, northern) PMID:17344103; (TS28, RT-PCR) PMID:17344103
- Bcr: (TS28, RT-PCR) PMID:14614146
- Bcs1l: (TS27, immunohistochemistry) PMID:17049929; (TS25, immunohistochemistry) PMID:17049929; 2 more
- Bdh2 (3-hydroxybutyrate dehydrogenase, type 2): (TS22, RNA in situ) PMID:14681479
- Bdkrb1: (TS28, RT-PCR)
- Bdnf: (TS22, RNA in situ) PMID:14681479; (TS22, RNA in situ) PMID:17953485
- Bdp1: (TS22, RNA in situ) PMID:14681479; (TS23, RNA in situ) PMID:21267068
- Betalinc1: (TS23, RT-PCR) PMID:26944677
- Bex1: (TS28, RT-PCR) PMID:25143383; (TS22, RT-PCR) PMID:22955271; 3 more
- Bex2: (TS21, RT-PCR) PMID:25143383; (TS21, RNA in situ) PMID:33100228; 1 more
- Bex3: (TS21, RNA in situ) PMID:33100228; (TS21, RT-PCR) PMID:25143383; 1 more
- Bex4 (brain expressed X-linked 4): (TS22, RNA in situ) PMID:30728831; (TS28, RT-PCR) PMID:25143383; 3 more
- Bglap3: (TS28, RT-PCR) PMID:8288580; (TS28, RT-PCR) PMID:31202927
- Bgn: (TS28, northern) PMID:11152695; (TS28, northern) PMID:8595907
- Bhlhe22: (TS22, RNA in situ) PMID:14681479
- Bhlhe40: (TS28, northern) PMID:17502421; (TS28, knock-in reporter) PMID:24194600
- Bhlhe41: (TS28, western) PMID:30988352; (TS28, RT-PCR) PMID:12657651
- Bicc1: (TS28, northern) PMID:12682776
- Bicdl1: (TS28, western) PMID:20360680
- Bicral: (TS22, RNA in situ) PMID:14681479
- Bid (BH3 interacting domain death agonist): (TS23, RNA in situ) PMID:21267068; (TS22, RNA in situ) PMID:30728831; 1 more
- Bik: (TS28, northern) PMID:9525867
- Bin1: (TS28, northern) PMID:8782822
- Birc5 (baculoviral IAP repeat-containing 5): (TS22, RNA in situ) PMID:14681479; (TS24, RNA in situ) PMID:15226823; 1 more
- Birc6: (TS28, northern) PMID:9628897
- Blm (Bloom syndrome, RecQ like helicase): (TS28, northern) PMID:9808625
- Blnk: (TS28, northern) PMID:9683264
- Bloc1s2: (TS27, western) PMID:27719760
- Bltp1: (TS28, knock-in reporter) PMID:24194600
- Blvrb: (TS22, RNA in situ) PMID:14681479
- Bmal1: (TS28, northern) PMID:9704006
- Bmerb1: (TS28, RT-PCR) PMID:25099998
- Bmf: (TS22, RNA in situ) PMID:30728831
- Bmi1: (TS28, knock-in reporter) PMID:24194600; (TS20, RNA in situ) PMID:7715727; 3 more
- Bmp10: (TS28, northern) PMID:10072785
- Bmp2: (TS22, RT-PCR) PMID:23341776; (TS24, RT-PCR) PMID:23341776
- Bmp3: (TS23, RNA in situ) PMID:21267068; (TS28, northern) PMID:1460021
- Bmp4: (TS26, RT-PCR) PMID:35682694; (TS26, RT-PCR) PMID:28827394; 28 more
- Bmp5: (TS28, northern) PMID:7958439; (TS28, northern) PMID:1460021
- Bmp6: (TS22, northern) PMID:2734307; (TS25, northern) PMID:2734307; 4 more
- Bmp7: (TS23, RNA in situ) PMID:8674409; (TS17, RNA in situ) PMID:19393343; 3 more
- Bmp8a: (TS28, RT-PCR)
- Bmper: (TS28, northern) PMID:12897139; (TS28, northern) PMID:14516682
- Bmpr1a: (TS23, RT-PCR) PMID:17823941; (TS24, RT-PCR) PMID:23341776; 13 more
- Bmpr1b: (TS25, RT-PCR) PMID:17823941; (TS25, western) PMID:17823941; 10 more
- Bmpr2: (TS26, western) PMID:17823941; (TS25, RT-PCR) PMID:17823941; 12 more
- Bmx: (TS28, northern) PMID:9323053; (TS28, northern) PMID:9373244; 2 more
- Bnc2: (TS28, northern) PMID:15081112
- Bnip3: (TS28, RT-PCR) PMID:31202927
- Bnip3l: (TS22, RNA in situ) PMID:14681479
- Boc: (TS28, knock-in reporter) PMID:24194600
- Bok: (TS23, RNA in situ) PMID:9535847
- Bola1: (TS28, knock-in reporter) PMID:24194600
- Borcs5 (BLOC-1 related complex subunit 5): (TS26, western) PMID:32553155
- Borcs6: (TS28, knock-in reporter) PMID:24194600
- Bpgm: (TS22, RNA in situ) PMID:14681479
- Bpifa1: (TS27, RT-PCR) PMID:11396972; (TS26, RT-PCR) PMID:11396972; 4 more
- Bpifb1: (TS28, knock-in reporter) PMID:24194600; (TS28, northern) PMID:14745963
- Bpifb5: (TS22, RNA in situ) PMID:30728831
- Bpnt2: (TS26, knock-in reporter) PMID:18695242
- Braf: (TS28, northern) PMID:1690378; (TS28, northern) PMID:10704835; 4 more
- Brca1: (TS23, RNA in situ) PMID:21267068; (TS22, RNA in situ) PMID:14681479; 2 more
- Brd2: (TS28, northern) PMID:9811568
- Brd4: (TS28, RT-PCR) PMID:33015071
- Brd7: (TS24, RNA in situ) PMID:15226823
- Brk1: (TS28, northern) PMID:20861187
- Brms1: (TS28, knock-in reporter) PMID:24194600
- Brpf1 (bromodomain and PHD finger containing, 1): (TS25, knock-in reporter) PMID:24646517; (TS20, knock-in reporter) PMID:24646517
- Brpf3: (TS22, knock-in reporter) PMID:26677226; (TS20, knock-in reporter) PMID:26677226; 1 more
- Brs3: (TS28, RT-PCR) PMID:12959933; (TS23, RT-PCR) PMID:12959933; 7 more
- Brsk1: (TS28, northern) PMID:19648910
- Brwd1: (TS28, RT-PCR) PMID:12466854; (TS22, RNA in situ) PMID:14681479; 4 more
- Bsg: (TS21, RNA in situ) PMID:9639355
- Bspry: (TS23, RNA in situ) PMID:21267068; (TS22, RNA in situ) PMID:30728831
- Btbd1: (TS28, knock-in reporter) PMID:24194600
- Btbd18: (TS28, RT-PCR) PMID:28292424
- Btbd8: (TS28, RT-PCR) PMID:29262337
- Btc: (TS25, RT-PCR) PMID:18069687; (TS28, RT-PCR) PMID:18069687; 3 more
- Btf3: (TS22, RNA in situ) PMID:14681479; (TS23, RNA in situ) PMID:21267068
- Btf3l4: (TS22, RNA in situ) PMID:14681479
- Btg2: (TS22, RNA in situ) PMID:30728831; (TS27, northern); 6 more
- Btg3: (TS28, northern) PMID:9632145; (TS28, RT-PCR) PMID:12466854; 2 more
- Btla: (TS28, RT-PCR) PMID:31202927
- Btrc: (TS28, knock-in reporter) PMID:24194600
- Bub1: (TS23, RNA in situ) PMID:21267068; (TS28, RT-PCR) PMID:8842733; 1 more
- Bub1b: (TS22, RNA in situ) PMID:14681479; (TS23, RNA in situ) PMID:21267068
- C030029H13Rik (Riken cDNA C030029H13 gene): (TS28, RT-PCR) PMID:16901643
- C030037D09Rik (RIKEN cDNA C030037D09 gene): (TS28, RT-PCR) PMID:29716997
- C130073F10Rik: (TS23, RNA in situ) PMID:21267068
- C1galt1 (core 1 synthase, glycoprotein-N-acetylgalactosamine 3-beta-galactosyltransferase, 1): (TS23, RNA in situ) PMID:21267068; (TS22, RNA in situ) PMID:14681479
- C1qa (complement component 1, q subcomponent, alpha polypeptide): (TS26, RT-PCR) PMID:16869965
- C1qb: (TS28, knock-in reporter) PMID:24194600
- C1ql1: (TS28, RT-PCR) PMID:20525073
- C1ql2: (TS28, RT-PCR) PMID:20525073
- C1ql3: (TS28, RT-PCR) PMID:21378161; (TS28, RT-PCR) PMID:20525073
- C1ql4: (TS28, RT-PCR) PMID:20525073
- C1qtnf2: (TS28, knock-in reporter) PMID:24194600
- C1qtnf5: (TS28, RT-PCR) PMID:17122142; (TS28, knock-in reporter) PMID:24194600
- C1qtnf7: (TS28, knock-in reporter) PMID:24194600
- C1qtnf9: (TS28, RT-PCR) PMID:18787108
- C2cd2: (TS28, RT-PCR) PMID:12466854; (TS22, RNA in situ) PMID:12466854
- C3: (TS28, knock-in reporter) PMID:24194600
- C920021L13Rik: (TS28, RT-PCR) PMID:29716997
- C9orf72: (TS28, knock-in reporter) PMID:24194600
- Ca10 (carbonic anhydrase 10): (TS22, RNA in situ) PMID:14681479
- Ca12: (TS21, immunohistochemistry) PMID:16719910; (TS22, RNA in situ) PMID:17626619; 3 more
- Ca15: (TS22, RNA in situ) PMID:14681479
- Ca2: (TS22, RNA in situ) PMID:14681479; (TS19, RNA in situ) PMID:15328023; 1 more
- Ca3: (TS28, RT-PCR) PMID:31202927; (TS22, RNA in situ) PMID:14681479
- Ca4: (TS23, RNA in situ) PMID:34927678; (TS26, RNA in situ) PMID:34927678
- Ca8: (TS28, northern) PMID:12531530; (TS23, RNA in situ) PMID:21267068; 2 more
- Ca9: (TS21, immunohistochemistry) PMID:16719910; (TS28, RT-PCR) PMID:15385577; 2 more
- Cab39l: (TS28, knock-in reporter) PMID:24194600
- Cables1: (TS28, northern) PMID:10896159
- Cabp4: (TS23, RNA in situ) PMID:21267068
- Cachd1: (TS23, RNA in situ) PMID:21267068
- Cacna1c: (TS28, knock-in reporter); (TS28, RT-PCR)
- Cacna1d: (TS24, RNA in situ) PMID:19959638; (TS20, RNA in situ) PMID:19959638; 2 more
- Cacna1h: (TS20, RNA in situ) PMID:12060068; (TS23, RNA in situ) PMID:12060068
- Cacna1s (calcium channel, voltage-dependent, L type, alpha 1S subunit): (TS26, RT-PCR) PMID:27914912
- Cacna2d3: (TS28, RT-PCR)
- Cacnb1: (TS28, RT-PCR) PMID:36627242
- Cacnb2: (TS28, knock-in reporter) PMID:24194600
- Cacnb3: (TS28, RT-PCR)
- Cad: (TS22, RNA in situ) PMID:14681479
- Cadm1: (TS28, RT-PCR) PMID:31202927; (TS28, western) PMID:15862624; 2 more
- Cadps2: (TS28, RT-PCR) PMID:17428348; (TS28, RT-PCR) PMID:14715936
- Calb2: (TS22, RNA in situ) PMID:17953485; (TS22, RNA in situ) PMID:14681479; 1 more
- Calca: (TS25, RT-PCR) PMID:21408140; (TS26, RT-PCR) PMID:31631837; 3 more
- Calcb (calcitonin-related polypeptide, beta): (TS22, RNA in situ) PMID:14681479
- Calm1: (TS22, RNA in situ) PMID:14681479
- Calm2: (TS22, RNA in situ) PMID:14681479
- Calm3: (TS22, RNA in situ) PMID:14681479
- Calu: (TS20, RNA in situ) PMID:22178608; (TS27, western) PMID:22178608; 3 more
- Camk2b: (TS28, RT-PCR)
- Camk2g: (TS22, RNA in situ) PMID:14681479; (TS24, RT-PCR) PMID:40602408
- Camk4: (TS28, RT-PCR)
- Camp (cathelicidin antimicrobial peptide): (TS28, RT-PCR) PMID:9148921
- Cant1 (calcium activated nucleotidase 1): (TS22, RNA in situ) PMID:14681479
- Canx (calnexin): (TS21, knock-in reporter) PMID:18528784; (TS27, RT-PCR) PMID:18528784; 5 more
- Capn5 (calpain 5): (TS28, RT-PCR)
- Capn6: (TS23, RNA in situ) PMID:28705898; (TS24, RNA in situ) PMID:10559499; 1 more
- Capn7: (TS28, knock-in reporter); (TS28, RT-PCR)
- Capn9: (TS22, RNA in situ) PMID:30728831
- Capsl: (TS22, RNA in situ) PMID:30728831
- Capza1: (TS23, RNA in situ) PMID:21267068
- Card6: (TS23, RNA in situ) PMID:21267068
- Carm1: (TS28, northern) PMID:10381882; (TS15, RNA in situ) PMID:18023262
- Cars1: (TS22, RNA in situ) PMID:14681479
- Cartpt: (TS24, RNA in situ) PMID:15226823
- Casc3: (TS28, knock-in reporter) PMID:24194600
- Casd1: (TS28, RT-PCR) PMID:12840045
- Cask: (TS22, RNA in situ) PMID:14681479; (TS28, northern) PMID:9787075
- Caskin2: (TS28, knock-in reporter) PMID:24194600
- Casp12: (TS28, knock-in reporter); (TS28, RT-PCR)
- Casp2: (TS28, RT-PCR)
- Casp3: (TS26, immunohistochemistry) PMID:28811219; (TS26, immunohistochemistry) PMID:34793600; 6 more
- Casp4 (caspase 4, apoptosis-related cysteine peptidase): (TS28, RT-PCR) PMID:27914912; (TS26, RT-PCR) PMID:27914912
- Casp6: (TS23, RNA in situ) PMID:21267068
- Casp8: (TS28, northern) PMID:9837723; (TS28, northern) PMID:9654089
- Casp9: (TS25, RT-PCR) PMID:9708735; (TS28, northern) PMID:9708736
- Casq1: (TS28, northern) PMID:9795116
- Casq2: (TS26, RT-PCR) PMID:27775065
- Casr: (TS23, RT-PCR) PMID:18955379; (TS20, RT-PCR) PMID:18955379; 7 more
- Cast (calpastatin): (TS28, knock-in reporter) PMID:24194600
- Casz1: (TS24, RNA in situ) PMID:15226823; (TS28, knock-in reporter) PMID:24194600
- Cat: (TS28, RT-PCR) PMID:32152094; (TS22, RNA in situ) PMID:14681479; 1 more
- Cav1: (TS26, western) PMID:11748292; (TS26, RT-PCR) PMID:11748292; 13 more
- Cav2: (TS24, immunohistochemistry) PMID:9662443
- Cavin4: (TS28, northern) PMID:18332105
- Cbfa2t2: (TS23, RNA in situ) PMID:21267068; (TS22, RNA in situ) PMID:14681479
- Cbfa2t3: (TS28, northern) PMID:10022820
- Cbfb: (TS28, northern) PMID:7862157; (TS22, RNA in situ) PMID:14681479
- Cblc: (TS23, RNA in situ) PMID:21267068; (TS28, northern) PMID:11162497; 1 more
- Cblif (cobalamin binding intrinsic factor): (TS28, RT-PCR) PMID:34391772
- Cbln3: (TS28, knock-in reporter) PMID:24194600
- Cbr1: (TS28, RT-PCR) PMID:12466854; (TS22, RNA in situ) PMID:12466854; 1 more
- Cbr3: (TS28, RT-PCR) PMID:12466854; (TS22, RNA in situ) PMID:12466854; 1 more
- Cbs: (TS28, RT-PCR) PMID:12466854
- Cbx1: (TS22, RNA in situ) PMID:14681479; (TS23, RNA in situ) PMID:21267068; 2 more
- Cbx2: (TS28, western) PMID:9571155; (TS21, RNA in situ) PMID:9312051
- Cbx3: (TS28, northern)
- Cbx4 (chromobox 4): (TS15, RNA in situ) PMID:18023262
- Cbx5: (TS22, RNA in situ) PMID:14681479; (TS28, knock-in reporter) PMID:22670227
- Cby1: (TS20, RT-PCR) PMID:17261658; (TS28, RT-PCR) PMID:17261658
- Ccdc110: (TS23, RNA in situ) PMID:21267068
- Ccdc120: (TS28, knock-in reporter) PMID:24194600
- Ccdc141: (TS28, knock-in reporter) PMID:24194600
- Ccdc186: (TS27, western) PMID:27293546
- Ccdc28a: (TS28, knock-in reporter) PMID:24194600
- Ccdc39: (TS28, knock-in reporter) PMID:24194600
- Ccdc50 (coiled-coil domain containing 50): (TS28, RT-PCR) PMID:17503326; (TS28, RT-PCR) PMID:33277610; 1 more
- Ccdc66: (TS23, RNA in situ) PMID:21267068
- Ccdc81 (coiled-coil domain containing 81): (TS26, RT-PCR) PMID:27914912
- Ccdc88a: (TS28, western) PMID:15882442
- Ccdc88c: (TS28, knock-in reporter) PMID:24194600
- Ccdc89: (TS28, RNase protection) PMID:14648848
- Ccdc92: (TS28, knock-in reporter) PMID:24194600
- Cck: (TS28, RT-PCR); (TS28, knock-in reporter) PMID:24194600
- Cckar: (TS23, RNA in situ) PMID:21267068
- Ccl2: (TS23, RNA in situ) PMID:21267068
- Ccl26: (TS28, knock-in reporter) PMID:24194600
- Ccl27a: (TS28, northern) PMID:10559234
- Ccl3: (TS28, RT-PCR) PMID:15748167
- Ccl5: (TS28, RT-PCR) PMID:11801530; (TS28, northern) PMID:11801530
- Ccl9: (TS28, RT-PCR)
- Ccm2: (TS22, RNA in situ) PMID:16455310
- Ccm2l: (TS28, RT-PCR) PMID:22898778; (TS28, northern) PMID:22898778
- Ccn1: (TS26, RT-PCR) PMID:33195213; (TS22, RNA in situ) PMID:14681479; 4 more
- Ccn2: (TS25, RT-PCR) PMID:18095342; (TS27, RT-PCR) PMID:18095342; 14 more
- Ccn4: (TS23, RNA in situ) PMID:21267068
- Ccn5 (cellular communication network factor 5): (TS22, RT-PCR) PMID:18481203; (TS28, knock-in reporter) PMID:24194600
- Ccna2: (TS28, RT-PCR); (TS22, RNA in situ) PMID:14681479
- Ccnb1 (cyclin B1): (TS28, RT-PCR)
- Ccnb1ip1: (TS28, RT-PCR) PMID:17784788
- Ccnd1: (TS28, RT-PCR); (TS22, RT-PCR) PMID:23341776; 9 more
- Ccnd2: (TS24, RT-PCR) PMID:23341776; (TS24, RT-PCR) PMID:25912685; 6 more
- Ccnd3: (TS21, immunohistochemistry) PMID:15136151; (TS22, RT-PCR) PMID:23341776; 1 more
- Ccndbp1: (TS24, RNA in situ) PMID:17256742; (TS28, RT-PCR); 1 more
- Ccne1 (cyclin E1): (TS28, western) PMID:10380928; (TS20, western) PMID:15136151
- Ccng1: (TS28, RT-PCR)
- Ccng2: (TS22, RNA in situ) PMID:30728831
- Ccnl2 (cyclin L2): (TS22, RNA in situ) PMID:14681479
- Ccnt1: (TS28, western) PMID:19364821
- Ccnt2: (TS28, western) PMID:19364821
- Ccny: (TS28, RT-PCR) PMID:27203244; (TS28, western) PMID:27203244
- Ccnyl1: (TS28, western) PMID:27203244; (TS28, RT-PCR) PMID:27203244
- Ccr1l1: (TS28, RT-PCR)
- Ccr2 (C-C motif chemokine receptor 2): (TS28, RT-PCR)
- Ccr4: (TS28, RT-PCR)
- Ccr5: (TS28, RT-PCR)
- Ccr6: (TS28, RT-PCR)
- Ccr7: (TS28, RT-PCR)
- Ccr9: (TS28, northern) PMID:10229797
- Ccrl2: (TS28, RT-PCR)
- Cct6b: (TS28, RT-PCR) PMID:12383505
- Cct8: (TS28, RT-PCR) PMID:12466854; (TS22, RNA in situ) PMID:12466854
- Cd164: (TS21, RNA in situ) PMID:10491205; (TS28, northern) PMID:10491205; 1 more
- Cd2: (TS28, RT-PCR); (TS23, RNA in situ) PMID:21267068
- Cd200: (TS28, RT-PCR) PMID:31202927
- Cd22: (TS28, RT-PCR)
- Cd247: (TS28, RT-PCR)
- Cd248: (TS28, RT-PCR) PMID:11489895; (TS28, knock-in reporter) PMID:24194600; 2 more
- Cd24a: (TS19, RT-PCR) PMID:19998061; (TS17, RT-PCR) PMID:19998061; 1 more
- Cd2ap: (TS28, western) PMID:18177421; (TS28, northern) PMID:9741631; 2 more
- Cd2bp2: (TS28, RT-PCR) PMID:26082520; (TS28, western) PMID:26082520
- Cd34: (TS28, northern) PMID:7538181; (TS23, RNA in situ) PMID:21267068; 2 more
- Cd38: (TS22, RNA in situ) PMID:14681479; (TS28, RT-PCR)
- Cd3g: (TS26, RT-PCR) PMID:17330803
- Cd4: (TS28, RT-PCR)
- Cd40: (TS28, RT-PCR)
- Cd44: (TS28, RT-PCR); (TS23, RT-PCR) PMID:8702806
- Cd47: (TS28, RT-PCR)
- Cd48: (TS28, RT-PCR) PMID:31202927
- Cd53 (CD53 antigen): (TS28, RT-PCR)
- Cd55 (CD55 molecule, decay accelerating factor for complement): (TS28, RT-PCR)
- Cd59a: (TS28, RT-PCR) PMID:11471050; (TS26, RT-PCR) PMID:27914912
- Cd59b: (TS28, RT-PCR) PMID:11471050
- Cd7: (TS28, RT-PCR)
- Cd79b: (TS28, RT-PCR)
- Cd81: (TS22, RNA in situ) PMID:14681479
- Cd8a: (TS28, RT-PCR)
- Cd8b1: (TS28, RT-PCR)
- Cd9: (TS28, western) PMID:8838570; (TS23, RNA in situ) PMID:21267068
- Cd99: (TS28, northern) PMID:15978751
- Cd99l2: (TS28, northern) PMID:12706889; (TS28, RT-PCR) PMID:12706889; 3 more
- Cda: (TS22, RNA in situ) PMID:14681479
- Cdan1: (TS28, knock-in reporter) PMID:24194600
- Cdc14a: (TS28, knock-in reporter) PMID:24194600; (TS22, RNA in situ) PMID:14681479
- Cdc25a: (TS21, RNase protection) PMID:7635051; (TS24, RNase protection) PMID:7635051
- Cdc25c: (TS28, RT-PCR) PMID:36675024
- Cdc34: (TS28, knock-in reporter) PMID:24194600
- Cdc42: (TS27, immunohistochemistry) PMID:31410202; (TS28, RT-PCR); 2 more
- Cdc42ep4: (TS24, RNA in situ) PMID:15226823
- Cdc45: (TS22, RNA in situ) PMID:10051334; (TS15, RNA in situ) PMID:10051334; 2 more
- Cdc7: (TS28, northern) PMID:9722556
- Cdc73: (TS28, RT-PCR) PMID:18212049; (TS28, western) PMID:18212049
- Cdca2: (TS24, RNA in situ) PMID:15226823
- Cdca5: (TS28, knock-in reporter) PMID:24194600; (TS22, RNA in situ) PMID:14681479
- Cdca7: (TS22, RNA in situ) PMID:14681479
- Cdca7l: (TS23, RNA in situ) PMID:21267068
- Cdca8: (TS22, RNA in situ) PMID:18337066
- Cdh1: (TS21, northern) PMID:16890932; (TS25, western) PMID:6604915; 21 more
- Cdh11: (TS28, northern) PMID:7750649; (TS19, RT-PCR) PMID:19998061; 3 more
- Cdh13: (TS22, RNA in situ) PMID:17953485; (TS22, RNA in situ) PMID:14681479
- Cdh2: (TS22, RNA in situ) PMID:14681479; (TS22, RNA in situ) PMID:30728831
- Cdh20: (TS22, RNA in situ) PMID:14681479
- Cdh23: (TS28, RT-PCR) PMID:11138008
- Cdh3: (TS23, western) PMID:2806125; (TS22, western) PMID:3539943; 1 more
- Cdh4: (TS28, knock-in reporter) PMID:24194600; (TS20, immunohistochemistry) PMID:9224674; 3 more
- Cdh5 (cadherin 5): (TS22, RNA in situ) PMID:14681479; (TS26, immunohistochemistry) PMID:32001436; 2 more
- Cdh6: (TS22, RNA in situ) PMID:14681479
- Cdh8: (TS22, RNA in situ) PMID:14681479; (TS22, RNA in situ) PMID:17953485
- Cdk1: (TS22, RT-PCR) PMID:23341776; (TS22, RNA in situ) PMID:14681479; 2 more
- Cdk13: (TS22, western) PMID:31440507
- Cdk14: (TS28, northern) PMID:9547506; (TS22, RNA in situ) PMID:14681479
- Cdk16: (TS26, northern) PMID:1437147
- Cdk18: (TS26, northern) PMID:1437147
- Cdk2: (TS22, RNA in situ) PMID:14681479
- Cdk3: (TS20, RNA in situ) PMID:11172011
- Cdk4: (TS22, RNA in situ) PMID:14681479
- Cdk5: (TS22, RNA in situ) PMID:14681479; (TS28, RT-PCR)
- Cdk5r1: (TS22, RNA in situ) PMID:14681479
- Cdk5rap1: (TS23, RNA in situ) PMID:21267068
- Cdk5rap3: (TS28, RT-PCR) PMID:30635284; (TS28, western) PMID:30635284
- Cdk9: (TS28, western) PMID:9766517; (TS28, western) PMID:19364821; 2 more
- Cdkl3: (TS28, RT-PCR) PMID:18412109
- Cdkl4: (TS28, knock-in reporter) PMID:24194600
- Cdkl5: (TS28, RT-PCR) PMID:27315173
- Cdkn1a: (TS27, western) PMID:16869965; (TS28, knock-in reporter) PMID:24194600; 10 more
- Cdkn1b: (TS25, immunohistochemistry) PMID:11218061; (TS22, RT-PCR) PMID:23341776; 5 more
- Cdkn1c: (TS28, RNA in situ) PMID:7729684; (TS26, RT-PCR) PMID:17901120; 12 more
- Cdkn2a: (TS24, RT-PCR) PMID:23341776; (TS28, western) PMID:9244355; 2 more
- Cdkn2b: (TS28, northern) PMID:9244355; (TS28, northern) PMID:10498883; 2 more
- Cdkn2c: (TS28, western) PMID:9244355; (TS28, northern) PMID:10498883; 1 more
- Cdkn2d: (TS28, northern) PMID:10498883; (TS28, northern) PMID:9244355; 1 more
- Cdnf: (TS28, RT-PCR) PMID:17611540; (TS28, western) PMID:17611540
- Cdo1: (TS22, RNA in situ) PMID:14681479; (TS22, RNA in situ) PMID:26119969
- Cdon: (TS23, RNA in situ) PMID:10974670
- Cdr1os: (TS28, RT-PCR) PMID:29887379
- Cds1: (TS22, RNA in situ) PMID:14681479
- Cds2: (TS28, northern) PMID:16023307
- Cdx2: (TS28, RT-PCR)
- Cebpa: (TS22, RT-PCR) PMID:18632661; (TS21, RT-PCR) PMID:18632661; 12 more
- Cebpb: (TS28, northern) PMID:9405372
- Cebpd: (TS25, RT-PCR) PMID:18632661; (TS26, northern) PMID:12175512; 11 more
- Cebpe: (TS28, RT-PCR) PMID:9593684
- Cebpz: (TS28, RT-PCR); (TS28, RT-PCR) PMID:8604343
- Cela1 (chymotrypsin-like elastase family, member 1): (TS26, western) PMID:26443822; (TS28, western) PMID:26443822; 3 more
- Celf1: (TS28, western) PMID:11158314; (TS22, RT-PCR) PMID:27512039
- Celf2: (TS28, western) PMID:11158314; (TS22, RT-PCR) PMID:27512039
- Celf4: (TS28, northern) PMID:12438720; (TS28, western) PMID:11158314
- Celsr2: (TS28, knock-in reporter); (TS28, RT-PCR); 1 more
- Cemip2: (TS28, northern) PMID:10767548
- Cenph (centromere protein H): (TS28, RT-PCR) PMID:10488063
- Cenpo: (TS23, RNA in situ) PMID:21267068
- Cenps: (TS23, western) PMID:26625197; (TS27, western) PMID:26625197
- Cenpt: (TS28, RT-PCR) PMID:15537664
- Cenpu: (TS28, northern) PMID:15116101; (TS28, western) PMID:15116101; 1 more
- Cep126: (TS28, knock-in reporter) PMID:24194600
- Cep152: (TS28, western) PMID:35259752
- Cep164 (centrosomal protein 164): (TS28, knock-in reporter) PMID:24194600
- Cep170b: (TS23, RNA in situ) PMID:21267068
- Cep20: (TS28, western) PMID:33686659; (TS28, RT-PCR) PMID:33686659
- Cep250: (TS28, RT-PCR)
- Cep295nl: (TS28, RT-PCR) PMID:16985004
- Cep350: (TS28, RT-PCR) PMID:27965440
- Cep43: (TS25, immunohistochemistry) PMID:29982567; (TS22, knock-in reporter) PMID:29982567
- Cep68: (TS23, RNA in situ) PMID:21267068
- Cep83: (TS28, knock-in reporter) PMID:24194600
- Cer1: (TS28, RT-PCR)
- Cerk: (TS28, northern) PMID:11956206; (TS22, RNA in situ) PMID:14681479
- Cers5: (TS28, knock-in reporter) PMID:24194600
- Cert1: (TS22, RNA in situ) PMID:14681479
- Ces1c: (TS22, RNA in situ) PMID:14681479
- Ces1d: (TS22, RNA in situ) PMID:14681479
- Ces1e: (TS22, RNA in situ) PMID:14681479; (TS23, RNA in situ) PMID:21267068
- Ces1g: (TS23, RNA in situ) PMID:21267068
- Ces2g: (TS22, RNA in situ) PMID:14681479
- Cetn3: (TS23, RNA in situ) PMID:21267068
- Cfap126: (TS28, RT-PCR) PMID:22153975
- Cfap144: (TS26, RT-PCR) PMID:27914912; (TS28, RT-PCR) PMID:27914912; 1 more
- Cfap157: (TS26, knock-in reporter) PMID:27965440; (TS28, RT-PCR) PMID:27965440; 1 more
- Cfap161: (TS26, RT-PCR) PMID:27914912; (TS28, RT-PCR) PMID:34172766
- Cfap20: (TS24, RNA in situ) PMID:15226823; (TS28, northern) PMID:8688464
- Cfap206: (TS25, RNA in situ) PMID:32376681; (TS28, RNA in situ) PMID:32376681; 1 more
- Cfap263: (TS26, RT-PCR) PMID:27914912
- Cfap276: (TS28, RT-PCR) PMID:31199454; (TS26, RT-PCR) PMID:27914912
- Cfap298: (TS22, RNA in situ) PMID:12466854; (TS28, RT-PCR) PMID:12466854
- Cfap410: (TS22, RNA in situ) PMID:14681479; (TS22, RNA in situ) PMID:12466854; 1 more
- Cfap45: (TS26, RT-PCR) PMID:27914912
- Cfap57: (TS28, RT-PCR) PMID:21574244
- Cfap65: (TS26, RT-PCR) PMID:27914912
- Cfap68: (TS28, knock-in reporter) PMID:24194600
- Cfap69: (TS28, knock-in reporter) PMID:24194600
- Cfap91: (TS26, RT-PCR) PMID:27914912
- Cfap95 (cilia and flagella associated protein 95): (TS26, RT-PCR) PMID:27914912
- Cfap97d2: (TS23, RNA in situ) PMID:21267068
- Cfdp1: (TS28, northern) PMID:10415329
- Cfh: (TS26, RT-PCR) PMID:36920550
- Cfi: (TS28, RT-PCR)
- Cfl1: (TS21, RNA in situ) PMID:15649475; (TS28, northern) PMID:11809832
- Cfl2: (TS28, northern) PMID:11809832
- Cftr: (TS25, RNA in situ) PMID:9006067; (TS28, RT-PCR); 3 more
- Cgn: (TS28, knock-in reporter) PMID:24194600
- Ch25h: (TS28, knock-in reporter) PMID:24194600
- Chac1: (TS28, RT-PCR) PMID:31202927; (TS28, northern) PMID:22445366
- Chaf1b: (TS28, RT-PCR) PMID:12466854; (TS22, RNA in situ) PMID:14681479; 1 more
- Chd2: (TS28, RT-PCR) PMID:16810678; (TS22, RNA in situ) PMID:14681479; 1 more
- Chd3: (TS28, northern) PMID:9407065
- Chd7: (TS20, knock-in reporter) PMID:17334657; (TS22, RNA in situ) PMID:30277262; 2 more
- Chd8: (TS22, RNA in situ) PMID:30277262; (TS20, RNA in situ) PMID:30277262
- Chdh: (TS22, RNA in situ) PMID:14681479
- Chek1: (TS23, northern) PMID:9278511; (TS28, northern) PMID:9278511
- Chi3l1: (TS28, RT-PCR) PMID:25294623; (TS28, RT-PCR) PMID:28431248; 1 more
- Chia1: (TS28, RT-PCR) PMID:28431248
- Chic2: (TS28, knock-in reporter) PMID:24194600
- Chil3: (TS26, northern) PMID:12101265; (TS28, immunohistochemistry) PMID:12101265; 9 more
- Chil4: (TS28, RT-PCR) PMID:28431248; (TS28, RT-PCR) PMID:25294623
- Chil5: (TS28, RT-PCR) PMID:28431248
- Chil6: (TS28, RT-PCR) PMID:28431248
- Chkb: (TS22, RNA in situ) PMID:14681479
- Chmp2b: (TS28, western) PMID:25698751
- Chmp4b: (TS28, western) PMID:25698751
- Chmp4c: (TS28, knock-in reporter) PMID:24194600
- Chn1: (TS28, knock-in reporter) PMID:24194600
- Chodl: (TS28, RT-PCR) PMID:12711387
- Chrac1: (TS28, knock-in reporter) PMID:24194600
- Chrd: (TS21, RNA in situ) PMID:10767089; (TS28, northern) PMID:11401399; 4 more
- Chrdl1 (chordin-like 1): (TS28, northern) PMID:11118896; (TS28, northern) PMID:11401399
- Chrm3: (TS22, RNA in situ) PMID:14681479
- Chrna2: (TS28, RT-PCR)
- Chrna4: (TS22, RNA in situ) PMID:17953485; (TS22, RNA in situ) PMID:14681479
- Chrna5 (cholinergic receptor, nicotinic, alpha polypeptide 5): (TS21, RT-PCR) PMID:21143907; (TS23, RT-PCR) PMID:21143907; 4 more
- Chrnb2: (TS22, RNA in situ) PMID:14681479
- Chst11: (TS22, RNA in situ) PMID:14681479
- Chst15: (TS22, RNA in situ) PMID:14681479
- Chst2 (carbohydrate sulfotransferase 2): (TS22, RNA in situ) PMID:14681479; (TS28, northern) PMID:9712885; 1 more
- Chst3: (TS28, RT-PCR); (TS28, knock-in reporter)
- Chst4 (carbohydrate sulfotransferase 4): (TS28, northern) PMID:10435581
- Chst7: (TS28, northern) PMID:10913333
- Chsy1 (chondroitin sulfate synthase 1): (TS22, RNA in situ) PMID:14681479
- Chtf18: (TS28, knock-in reporter) PMID:24194600
- Chtop: (TS24, immunohistochemistry) PMID:19858291
- Chuk: (TS28, RT-PCR)
- Cib1: (TS28, northern) PMID:10051332; (TS28, northern) PMID:17975111; 1 more
- Cib2: (TS28, RT-PCR) PMID:18611855
- Cibar2: (TS26, RT-PCR) PMID:27914912
- Cidec: (TS28, RT-PCR)
- Cilk1: (TS28, knock-in reporter) PMID:24194600
- Cilp: (TS28, RT-PCR) PMID:21880736
- Cilp2: (TS28, RT-PCR) PMID:21880736
- Cimap1b (ciliary microtubule associated protein 1B): (TS26, RT-PCR) PMID:27914912
- Cimip2b: (TS26, RT-PCR) PMID:27914912
- Cimip2c: (TS26, RT-PCR) PMID:27914912
- Cisd1: (TS28, RT-PCR) PMID:17376863
- Cit (citron): (TS28, northern) PMID:8543060
- Cited2 (Cbp/p300-interacting transactivator, with Glu/Asp-rich carboxy-terminal domain, 2): (TS25, knock-in reporter) PMID:18358466; (TS23, northern) PMID:18358466; 6 more
